SC5D (Homo sapiens): relations recorded in curated interaction databases

SC5D interacts with ATP1B1 (BioGRID) [PMID 33961781]; AVPR2 (BioGRID) [PMID 33961781]; BSCL2 (BioGRID) [PMID 26186194, 33961781]; C3AR1 (IntAct/BioGRID) [PMID 28514442, 33961781]; C5AR1 (BioGRID) [PMID 33961781]; CMKLR1 (BioGRID) [PMID 33961781]; CMTM5 (BioGRID) [PMID 33961781]; DDX39A (BioGRID) [PMID 32393512]; DGCR2 (BioGRID) [PMID 33961781]; GPR12 (BioGRID) [PMID 33961781]; GPR182 (BioGRID) [PMID 33961781]; HSD3B7 (BioGRID) [PMID 34079125]; IPPK (IntAct/BioGRID) [PMID 28514442, 33961781]; KRAS (IntAct/BioGRID) [PMID 30194290]; LCTL (BioGRID) [PMID 33961781]; LMBR1L (BioGRID) [PMID 31073040]; LPAR1 (BioGRID) [PMID 26186194, 33961781]; LZTFL1 (BioGRID) [PMID 33961781]; NRAS (IntAct/BioGRID) [PMID 30194290]; P2RY1 (BioGRID) [PMID 33961781]; PCDHGC4 (BioGRID) [PMID 33961781]; RXFP4 (IntAct/BioGRID) [PMID 28514442, 33961781]; SEC62 (BioGRID) [PMID 34079125]; SLC22A9 (IntAct/BioGRID) [PMID 28514442, 33961781]; TBXA2R (BioGRID) [PMID 33961781].
SC5D interacts with TGOLN2 (BioGRID) [PMID 35696571]; TMEM63A (BioGRID) [PMID 33961781]; TPRA1 (IntAct/BioGRID) [PMID 28514442, 33961781]; TSPAN10 (BioGRID) [PMID 33961781]; TSPAN15 (BioGRID) [PMID 33961781]; TSPAN17 (BioGRID) [PMID 26186194, 33961781]; TSPAN5 (IntAct/BioGRID) [PMID 26186194, 28514442, 33961781]; VIPR1 (IntAct/BioGRID) [PMID 28514442, 33961781]; VIPR2 (IntAct/BioGRID) [PMID 28514442, 33961781]; YIPF3 (IntAct/BioGRID) [PMID 28514442, 33961781].